MSapaaaa
Caenorhabditis elegans, WormBase anatomy annotations

embryonic cell

Identifier: WBbt:0006540
Parent terms: is a embryonic cell

Genes expressed here (3):
- egl-18 (Putative transcription factor egl-18): WBPaper00004833
- elt-6 (Transcription factor elt-6): WBPaper00004833
- lin-32 (Protein lin-32): WBPaper00040986
